Gene set: plasma membrane respiratory chain complex I (GO:0045272)
Species: Drosophila melanogaster
Database: FlyEnrichr library GO Cellular Component 2018
Set type: genes annotated to a Gene Ontology cellular component

Genes (9):
- ND-20 (NADH dehydrogenase (ubiquinone) 20 kDa subunit)
- ND-20L (NADH dehydrogenase (ubiquinone) 20 kDa subunit-like)
- ND-23 (NADH dehydrogenase (ubiquinone) 23 kDa subunit)
- ND-24 (NADH dehydrogenase (ubiquinone) 24 kDa subunit)
- ND-24L (NADH dehydrogenase (ubiquinone) 24 kDa subunit-like)
- ND-51 (NADH dehydrogenase (ubiquinone) 51 kDa subunit)
- ND-51L1 (NADH dehydrogenase (ubiquinone) 51 kDa subunit-like 1)
- ND-51L2 (NADH dehydrogenase (ubiquinone) 51 kDa subunit-like 2)
- ND-75 (NADH dehydrogenase (ubiquinone) 75 kDa subunit)
